Phenotype: cardiac atrium development
Species: Danio rerio
Database: ZFIN single-gene phenotypes, by affected structure or process
Description: The process whose specific outcome is the progression of a cardiac atrium over time, from its formation to the mature structure. A cardiac atrium receives blood from a vein and pumps it to a cardiac ventricle.
Identifier: GO:0003230
Parent terms: is a cardiac chamber development
Child terms with annotated genes: cardiac atrium morphogenesis (1)
Aspect: biological process

Genes whose perturbation gives this phenotype (3):
- fabp3 (fatty acid binding protein 3, muscle and heart): (disrupted) WT + MO1-fabp3 ZDB-PUB-130710-132
- grem2b (gremlin 2, DAN family BMP antagonist b): (disrupted) AB/TL + MO3-grem2b ZDB-PUB-121214-8
- pdgfra (platelet-derived growth factor receptor, alpha polypeptide): (process quality) pdgfra<smh1300Gt/smh1300Gt> (TU) ZDB-PUB-170209-18

Further genes annotated to more specific terms (1):
- meis2b (Meis homeobox 2b)
